Organism: Homo sapiens
Source: miEAA, NPInter mature

microRNAs (26):
hsa-miR-1-3p, hsa-miR-1227-3p, hsa-miR-1256, hsa-miR-1290, hsa-miR-1305, hsa-miR-1324, hsa-miR-206, hsa-miR-2116-3p, hsa-miR-3132, hsa-miR-3143, hsa-miR-3159, hsa-miR-3167, hsa-miR-3181, hsa-miR-32-3p, hsa-miR-412-3p, hsa-miR-455-3p, hsa-miR-493-3p, hsa-miR-498-5p, hsa-miR-501-3p, hsa-miR-514a-3p, hsa-miR-541-3p, hsa-miR-613, hsa-miR-615-3p, hsa-miR-619-3p, hsa-miR-641,
hsa-miR-876-3p

microRNA set: ATP5E
